cranial nerve V
Danio rerio, ZFIN single-gene phenotypes, by affected structure or process

Cranial nerve which exits the medulla oblongata and carries both sensory and motor axons to and from the facial region. The root is typically found at rhombomere 2.

Identifier: ZFA:0000697
Synonyms: CN-V; trigeminal nerve
Parent terms: is a cranial nerve
Aspect: zebrafish anatomy

Genes whose perturbation gives this phenotype (20):
- mmp25b (matrix metallopeptidase 25b): (malformed) rw0Tg + MO1-mmp25b ZDB-PUB-140731-4
- agrn (agrin): (axon decreased length) WT + MO1-agrn ZDB-PUB-061205-2; (axon defasciculated) WT + MO1-agrn ZDB-PUB-061205-2
- cdh6 (cadherin 6): (morphology) WT + MO3-cdh6 ZDB-PUB-110602-10
- nes (nestin): (decreased size) rw0Tg + MO1-nes ZDB-PUB-100223-59; (disorganized) rw0Tg + MO1-nes ZDB-PUB-100223-59
- slc16a2 (solute carrier family 16 member 2): (neuron decreased amount) AB + MO5-slc16a2 ZDB-PUB-140601-8
- loe: (malformed) loe<rw357/rw357> ZDB-PUB-070820-12
- tps: (malformed) tps<rw453/rw453> ZDB-PUB-070820-12
- mdga2a (MAM domain containing glycosylphosphatidylinositol anchor 2a): (decreased amount) rw0Tg + MO1-mdga2a ZDB-PUB-150113-19; (absent) WT + MO1-mdga2a ZDB-PUB-150113-19
- plxna3 (plexin A3): (malformed) WT + MO3-plxna3 ZDB-PUB-070820-12; (malformed) plxna3<rw413/rw413> ZDB-PUB-070820-12; (malformed) plxna3<rw314/rw314> ZDB-PUB-070820-12; 1 more
- sema3aa (sema domain, immunoglobulin domain (Ig), short basic domain, secreted, (semaphorin) 3Aa): (malformed) WT + MO1-sema3aa ZDB-PUB-070820-12
- bln: (malformed) bln<rw646/rw646> ZDB-PUB-070820-12
- kof: (malformed) kof<rw309/rw309> ZDB-PUB-070820-12
- gbx2 (gastrulation brain homeobox 2): (motor neuron disorganized) rw0Tg + MO1-gbx2 ZDB-PUB-110317-13; (neuronal cell body position) rw0Tg + MO1-gbx2 ZDB-PUB-110317-13
- rgs4 (regulator of G protein signaling 4): (axon immature) TU + MO4-rgs4 ZDB-PUB-121016-35
- chn1 (chimerin 1): (decreased size) rw0Tg; vu19Tg + MO1-chn1 ZDB-PUB-231019-59
- lifrb (LIF receptor subunit alpha b): (decreased size) rw0Tg + MO1-lifrb ZDB-PUB-080218-9
- rgd: (malformed) rgd<rw520/rw520> ZDB-PUB-070820-12; (malformed) rgd<rw395/rw395> ZDB-PUB-070820-12; (malformed) rgd<rw218/rw218> ZDB-PUB-070820-12
- neurog1 (neurogenin 1): (branchiomotor neuron axon guidance process quality) vu16Tg + MO1-neurog1 ZDB-PUB-110727-5
- mkn: (malformed) mkn<rw656/rw656> ZDB-PUB-070820-12
- exosc9 (exosome component 9): (absent) rw0Tg + MO1-exosc9 ZDB-PUB-180508-10; (absent) rw0Tg + CRISPR2-exosc9 ZDB-PUB-180508-10
